bifid shunt
Saccharomyces cerevisiae S288C, Gene Ontology annotations

The anaerobic chemical reactions and pathways resulting in the breakdown of glucose to lactate and acetate, yielding energy in the form of ATP.

Identifier: GO:0019658
Synonyms: bifidum pathway; glucose fermentation to lactate and acetate
Parent terms: is a glucose catabolic process; is a acetate metabolic process; is a lactate metabolic process; is a fermentation
Aspect: biological process
Evidence codes: RCA reviewed computational analysis

Genes annotated directly: involved in, RCA (28):
- PYK2 (pyruvate kinase PYK2)
- ADH5 (alcohol dehydrogenase ADH5)
- CDC19 (pyruvate kinase CDC19)
- ALD2 (aldehyde dehydrogenase (NAD(+)) ALD2)
- GPM1 (phosphoglycerate mutase GPM1)
- FBP1 (fructose 1,6-bisphosphate 1-phosphatase)
- ALD5 (aldehyde dehydrogenase (NAD(P)(+)) ALD5)
- ADH2 (alcohol dehydrogenase ADH2)
- ALD6 (aldehyde dehydrogenase (NADP(+)) ALD6)
- HXK1 (hexokinase 1)
- TDH2 (glyceraldehyde-3-phosphate dehydrogenase (phosphorylating) TDH2)
- TDH1 (glyceraldehyde-3-phosphate dehydrogenase (phosphorylating) TDH1)
- TDH3 (glyceraldehyde-3-phosphate dehydrogenase (phosphorylating) TDH3)
- PDC5 (indolepyruvate decarboxylase 5)
- PDC6 (indolepyruvate decarboxylase 6)
- ENO1 (phosphopyruvate hydratase ENO1)
- GLK1 (glucokinase)
- ADH3 (alcohol dehydrogenase ADH3)
- PGK1 (phosphoglycerate kinase)
- PDC1 (indolepyruvate decarboxylase 1)
- ADH1 (alcohol dehydrogenase ADH1)
- ADH4 (alcohol dehydrogenase ADH4)
- TPI1 (triose-phosphate isomerase TPI1)
- ALD4 (aldehyde dehydrogenase (NADP(+)) ALD4)
- HXK2 (hexokinase 2)
- PGI1 (glucose-6-phosphate isomerase)
- FBA1 (fructose-bisphosphate aldolase FBA1)
- ENO2 (phosphopyruvate hydratase ENO2)

Complexes and other annotated entities (1):
- 6-phosphofructokinase complex: involved in, RCA
